Pathway: Activated NTRK3 signals through PI3K
Species: Rattus norvegicus
Database: Reactome, Enrichment Map gene sets
Identifier: 10187007
Note: members projected from human orthologs

Genes (3):
Ntf3, Ntrk3, Src
